Ovarian_LePage08_9genes_primers
Homo sapiens, GeneSigDB

Supplementary Table 1 Primers used in the study

Tissue: Ovarian
Study organism: Human
Platform: affy_HuGeneFL
Source paper: PMID 18398031, S11

Genes (9):
MAPK3 GTF2F2 NNMT SSX2 PTP4A2 CASP7 EMP3 C1R GCLC
